locus coeruleus
Mus musculus (genes given as human orthologs), Harmonizome dataset Allen Brain Atlas Adult Mouse Brain Tissue Gene Expression Profiles

Set type: tissue
Association: gene-tissue associations by differential expression of gene across tissues
Measurement: gene expression by in situ hybridization

High expression (471):
SLC6A2, MAOA, OVGP1, DBH, PPEF1, CLEC12B, SMAD9, RLIM, SEC23A, PPP2R2D, USP34, S100A9, UGT1A6, EPB41L4A, RAC3, CBFB, SCGB3A1, MNX1, NMNAT1, ATXN10, LARP4, EEF1E1, JAG2, S100A13, SCRT2,
STBD1, PHF1, HCRTR1, HEATR5A, CACYBP, FGFR1, ALG10, SPX, HCFC1R1, PRKAR2A, RRAGA, CIAPIN1, TRIM7, MKRN3, FIGNL1, OSGIN2, PCGF5, SC5D, VEGFD, SYTL1, USP9X, CGREF1, METTL27, TMED10, C1QBP,
EYA2, NSG1, HM13, RAB33B, CCT4, NQO2, PANX1, C6orf163, EIF1AX, SPATA33, DOCK11, PSMC2, IGSF5, ITPKC, PDCL3, SHISA5, USP14, MRPL41, RPA2, PM20D1, METTL16, CLK3, SLC35E3, FEN1, NT5C1A,
HYPK, TCAIM, DGUOK, NPLOC4, CLDN23, DNAJA3, LIPF, CCDC51, KLHL38, CEPT1, S100A8, HSPE1, TMX3, UQCRFS1, IDI1, CFAP410, TTC23L, PCBD1, SAE1, IFTAP, CFL2, COPRS, SCML4, ITGA8, PTOV1,
MCAM, CREBRF, TM9SF2, LLGL1, TMEM252, NME2, CYSRT1, RGS17, IDH1, CHRNA1, PEG3, NAE1, PGM1, PMM1, KIDINS220, SALL1, NPAS1, MAP3K2, MYO1E, NSDHL, LRRC58, H2BW2, SLC10A4, TRAPPC4, METTL4,
NAP1L5, COASY, ACADL, TAF4, ADNP, PRKN, ADPRM, SLC9B2, FNDC8, OVCH2, RAB2A, SPACA3, EEA1, SNX30, FYTTD1, FDFT1, C8orf58, RPL13A, ARMC6, ATP5MF-PTCD1, SHLD1, FBXL2, FTO, PLEKHN1, TSPAN6,
DCUN1D5, SARAF, VAMP4, PFDN4, PLPP4, MRPL33, TGFBR2, NUB1, COMMD9, S100A10, TNKS, MYBPHL, MAST2, SUSD3, SFXN4, FANCM, NAGLU, PGD, STAB2, CACNA1B, PRKAR1A, KRT34, IREB2, BATF, C5orf15,
GSTO1, MCRIP1, RPS26, E4F1, IL12A, SLC31A1, RPS27A, PAIP2, ACSL1, KLHL9, ACP1, LGALS2, GPI, DMXL1, PIEZO2, TMEM117, VPS29, AVL9, PIM2, COA3, USP5, SPECC1L, CYB561, SMG8, PSME2,
TUBB3, AMIGO3, PTRHD1, PLAA, TECTA, SQLE, DMGDH, PAFAH1B3, LRSAM1, SREBF2, MFN2, ZRANB3, RCAN3, HSDL1, REEP1, PAIP1, SGCB, TMA7, RABGAP1, HPSE, MOAP1, AKR1C3, TMED3, TYSND1, SNCG,
SMG6, DRAP1, RNF34, ATP6V1G1, TSPAN12, NGFR, SCO1, SLC35G2, PHOX2A, TFIP11, AMN1, NDUFC1, SEPTIN2, SRP14, LIMS1, PTK6, ARMCX6, AS3MT, MIEF1, SLC7A1, KCNJ1, AKR1B1, SLC35A3, RPS11, PSMB9,
PLXNA1, EIF3K, ENPP4, BEAN1, WIPI2, TMEM50A, TECR, MRGPRE, PAPSS1, CDV3, MOB4, CORO2A, PCDHGC4, PPP2R2A, FAM185A, SSR2, XPO6, ORC4, UHMK1, SCOC, DMRTA1, TRIM36, ARL8A, SERF2, DPM2,
MUS81, YBX2, MAP1LC3A, RNF19A, TMCO6, ODR4, RPS18, EBPL, TTC9C, STX17, MVD, BCHE, EGFLAM, SLC1A4, RABAC1, TUFM, DCAF5, B3GAT3, DRG1, TBXT, UBE2V2, APBA1, ZNF367, TAS2R60, EHD4,
SAT2, MIF, SARS1, PDIA6, IRX4, TRIM23, EYA3, CALCB, SYMPK, ZCCHC2, PEG10, ARRB2, SLC23A3, UNKL, CALCR, GARIN5A, ZMAT2, GSDME, GTSE1, MRPL43, ZNF329, ATRIP, WNT2, BCAM, GMPPA,
PTGES3, PLIN2, CAND1, SLC71A1, RAB39B, DHX36, CRPPA, ATIC, GNPNAT1, TMEM132C, TEX35, ETF1, PGPEP1L, PCYT1A, MARCHF8, MINAR2, IHH, MRPL9, SP1, OVOS2P, ANGPT4, TMEFF1, MSMO1, ZNF471, MRPS15,
STOX2, RABEP1, PXMP2, TSR2, MSANTD1, ADGRF3, UBFD1, KCNA7, ITPKB, TMEM8B, BSDC1, CASP9, MPLKIP, MOSPD2, C8orf82, GHDC, UBE2U, KIF3A, CEP170B, ACLY, ISM1, HAPSTR1, PTPN23, GLRA2, OSTN,
FDX1, RAMAC, MRPS33, CASTOR2, AIMP1, EIF4A2, LRRC71, PTBP2, VAT1, SRP72, PTGR2, FLT3LG, EIF4E2, RNF152, HSP90B1, PDCD6IP, MRPS7, MAPRE3, TMX4, CDS2, C8B, CAMSAP1, VSIG1, PPP3CC, SH2D1B,
ISYNA1, BBS4, LIN52, RGP1, ATP5IF1, GTF2E1, KLHDC8B, ATP11A, PPARGC1A, EMX2, HDAC11, WDFY2, FABP1, DEGS1, RIT2, PLEKHH2, ZNF143, MTO1, NANOS3, CD151, KPNA2, AGAP1, CAPN15, CLN8, GRK4,
EMB, AP3B2, ECM1, RNF113A, RTKN2, COPS3, TMEM263, PSMB1, CDCA2, PRDX1, DNPEP, PRR14L, SRP54, KLHDC2, SLC6A15, SVOPL, SYNC, TUBGCP4, CPT1A, RBMS3, NXPE3, BBOF1, OXSR1, TFF3, PFDN1,
SLC9D1, CHRNB3, DHX57, TICRR, RWDD1, ABT1, AHNAK2, GADD45GIP1, ASPSCR1, KLHL29, NABP1, UQCR10, CYP51A1, GALM, UPP2, ADAMTSL2, ENTPD6, RIDA, TAF15, DNTTIP1, PTP4A2

Low expression (325):
ZSCAN20, CXCL13, MPZL2, LYG1, COL22A1, IL34, SLC44A3, REG3G, CINP, HIVEP2, IL2RB, PKN2, KRT15, ZMAT5, SLC66A1, TERB1, CNGA1, AP4M1, C19orf25, RETN, MBL2, GPAT2, ACOT8, HOXC12, MED7,
COA8, LTF, AP5M1, RYR1, MYOM3, BNIP2, SUSD6, VASH1, HABP2, SENP3, VPS16, PTPN7, RSPO3, STXBP2, ATF7IP2, OR11L1, FLI1, TAAR6, ITM2B, ASB6, DLGAP1, SEC63, CRP, ZNF346, ALX1,
PRSS23, EGFL6, CTNND1, DCTPP1, HLF, CXCL10, STMND1, GRAP2, DPT, COLEC12, MYBPC2, CBLC, CLCA1, HS1BP3, COL19A1, POU4F3, RSPO4, FMO1, ZNF613, ZDHHC6, TRIB3, C19orf67, IFIT1B, MKLN1, EDDM3B,
CCL2, VIL1, SFXN5, TICAM1, L3MBTL3, RMND1, SNED1, CD37, TNFAIP2, GTF2E2, SVBP, HK3, FOXH1, AQP7, ZNF267, ISX, GBP7, FHIT, TOR4A, TMEM245, EEFSEC, CFB, ARX, NEMP1, SMTN,
SORT1, DUOXA1, FRZB, CTC1, SPMIP5, SYPL2, CTDSP1, WIPF1, PPP1R9B, WDR36, SLFN5, PLSCR1, UGT2B10, CD320, LRRC25, INMT, IL18, HGFAC, ANGPT2, RASAL2, OCIAD2, GCAT, DERA, GSC, EFCAB6,
ABTB2, ZNF616, PLEKHG6, RBM19, PPEF2, CRY2, CCNB1, EEPD1, MUC15, MKI67, SLC35D4, PELI1, MID1IP1, PARP9, XRCC2, PIK3R1, DERL2, DCXR, SH3BP1, OTUD6A, KMO, WNT9A, GNGT1, GIN1, RIN2,
TAS2R40, PDGFD, NDST1, SIPA1L1, TTC8, PLEK2, CLDN6, SLC1A2, LRR1, CHST9, ZNF507, RHOBTB2, CCN4, AUP1, LPAR3, FGF5, HES5, LAIR1, RINT1, SLC6A19, PLPP2, FKBP10, SH3YL1, LLGL2, MAB21L3,
SYNGR4, KMT2C, SPMIP3, ZCCHC24, SLC35E2B, PNMT, RNF185, KCNH6, RMND5B, PIERCE2, TLR6, SMYD1, SNRPA1, RP1L1, NELFE, ABHD12B, RBM39, CLIC5, PEX11A, CA8, BHLHE40, MMP21, NAA20, NOP16, FJX1,
FOXL1, NFE2, MCM3, SLC47A1, RNF2, TMPRSS11F, SLC9A1, PLXNC1, UGT1A3, FGFBP3, C1orf54, CDK11A, RPP21, XRN2, OR51B6, TRPC7, TMEM181, OR51D1, E2F2, DOK3, NHP2, ZCCHC9, WNK2, FXYD5, DCDC2,
CYB5R2, PARD6B, NLRX1, CES3, PARP10, SERTAD3, LAMC1, SLC12A4, CPA1, POLR3G, TMT1B, TCTN2, OTOA, TAS2R13, USP42, USP49, CCNG1, ILF2, NFU1, CCHCR1, MAJIN, SLC14A2, POMK, CRIPTO, DNAJB11,
IQCK, PAN3, TKTL2, SLC6A6, COL4A3, NME4, CD96, GATA2, CCN2, OR4E2, AADAT, CRACR2B, KCNQ1, OR10P1, AMN, DTD2, HOXA7, FANCD2, CSNK2A1, ROR2, GABRA5, ARPP21, GRB7, TMEM185B, TRPM6,
RAD21, UNK, HSD3B7, KLHL10, MELTF, SSH2, ZNF623, PRKCH, PANX3, UBE2W, TMEM248, ADAMTSL1, TSPAN14, TICAM2, CLPSL2, SLC9B1, CAV1, HDDC3, CD5, MFAP2, ICAM2, PIP5K1A, CASP4, SAA1, TMEM144,
BCL7C, ILK, BDKRB1, METTL22, ZDHHC23, SCGB3A2, FBXO6, MRPS31, SPATA6, CUL2, EGR4, OSBPL6, TACC3, WBP2NL, TIMM22, RAB27A, DAB2IP, ASPH, RNF40, ACSF3, SLC9A2, PRELID2, CCN3, LRRC40, MAN1C1
